cysteine metabolism
Homo sapiens, Harmonizome dataset KEGG Pathways

The chemical reactions and pathways involving cysteine, 2-amino-3-mercaptopropanoic acid. (Gene Ontology, GO_0006534)

Set type: pathway
Association: protein-pathway associations from curated pathways
Measurement: association by literature curation

Genes (17):
- CARS1 (cysteinyl-tRNA synthetase 1)
- CARS2 (cysteinyl-tRNA synthetase 2, mitochondrial)
- CDO1 (cysteine dioxygenase type 1)
- CTH (cystathionine gamma-lyase)
- GOT1 (glutamic-oxaloacetic transaminase 1)
- GOT2 (glutamic-oxaloacetic transaminase 2)
- LDHA (lactate dehydrogenase A)
- LDHAL6A (lactate dehydrogenase A like 6A)
- LDHAL6B (lactate dehydrogenase A like 6B)
- LDHB (lactate dehydrogenase B)
- LDHC (lactate dehydrogenase C)
- MPST (mercaptopyruvate sulfurtransferase)
- SDS (serine dehydratase)
- SULT1B1 (sulfotransferase family 1B member 1)
- SULT1C2 (sulfotransferase family 1C member 2)
- SULT1C4 (sulfotransferase family 1C member 4)
- SULT4A1 (sulfotransferase family 4A member 1)
